Organism: Danio rerio
Source: Gene Ontology annotations
Aspect: molecular function
Evidence codes: ISS sequence or structural similarity

Genes annotated directly (1):
- dhh (desert hedgehog signaling molecule): enables, ISS

GO term: morphogen activity
Acts as a trigger for a pattern specification process when present at a specific concentration within a gradient.
Identifier: GO:0016015
Parent terms: is a receptor ligand activity
